Organism: Homo sapiens
Source: Enrichr library ARCHS4 Kinases Coexp
Set type: genes whose expression correlates most with the named gene across public RNA-seq samples
Resource: http://amp.pharm.mssm.edu/archs4

Genes (299):
AARS1 AASS ABCE1 ACLY ACSL3 ADH5 AGPAT5 AHCY AK4 ALDH18A1 ANAPC1 APEX1 API5 ARHGAP11A ASPM ATIC ATP5F1B AURKB AZIN1 BCAT1 BEND3 BIRC5 BMS1 BTF3L4 BUB1
BUB1B BZW1 CALU CANX CAPRIN1 CBX5 CCNA2 CCNB1 CCNF CCT2 CCT3 CCT4 CCT5 CCT6A CCT7 CCT8 CDC25A CDC6 CDC7 CDCA5 CHD4 CKAP5 CNOT1 CRIPTO CSE1L
CSNK2A2 CTPS1 CXADR CYB5B DDX21 DEPDC1 DEPDC1B DHX15 DHX9 DKC1 DLGAP5 DNA2 DNAJC11 DNMT3B DTL ECT2 EFL1 EIF2S1 EIF2S3 EIF3A EIF4B ENO1 EPRS1 ERCC6L ETF1
EXO1 FANCI FDFT1 FIRRM FUBP1 FUBP3 FXR1 FZD7 G3BP1 G3BP2 GAPDH GART GDI2 GINS1 GLO1 GMPS GPI GTPBP4 HACD3 HDAC2 HEATR1 HELLS HHLA1 HMGB3 HMGN1
HMMR HNRNPA1 HNRNPA2B1 HNRNPC HNRNPF HNRNPR HNRNPU HSP90AB1 HSP90B1 HSPA9 IARS1 IDH1 IGF2BP1 IGF2BP3 ILF2 ILF3 IMPDH2 IPO5 IPO7 JPT2 KDM1A KIF11 KIF15 KIF20A KIF23
KIF4A KIFC1 KPNA2 KPNA6 KPNB1 L1TD1 LARP1 LARP4 LARS1 LDHB LIN28A LMNB1 LMNB2 LRP6 LRPPRC LSM12 LSM14A LYPLA1 MAD2L1 MAK16 MAPK6 MAPRE1 MCM3 MCM4 MCM7
MELK METAP1 METAP2 MLEC MORF4L1 MRPL3 MSH2 MSH6 MTHFD1L MTHFD2 MYH10 NAA15 NAA50 NARS1 NASP NCAPD2 NCAPG NCAPG2 NDC1 NLGN4X NOLC1 NONO NPM1 NR6A1 NUCKS1
NUCLEOLIN NUDT21 NUP155 NUP205 OLA1 ORC1 PA2G4 PAICS PAK1IP1 PARP1 PDCD11 PDIA6 PGAM1 PGM3 PHC1 PLEKHA8 PLK1 POLR2B POLR3G PPAT PPIL1 PRDX1 PRDX3 PRIM2 PRKDC
PRMT5 PRPF40A PSAT1 PSMB5 PSMD12 PSMD14 PTGES3 PTPN11 PUS7 QSER1 RACGAP1 RAD54B RAI14 RAN RARS1 RCC1 RCC2 RFWD3 RRAS2 RRP1B SAE1 SALL4 SELENOI SEMA6A SEPHS1
SEPTIN2 SERBP1 SET SF3A3 SF3B3 SINHCAF SKA3 SLC16A1 SLC7A3 SMARCA5 SMARCC1 SMC3 SMS SNRNP200 SNRNP40 SNX5 SPAG5 SQLE SRP9 SRPK1 SRSF1 SRSF10 SSB SSRP1 ST13
STIP1 SUPT16H SYNCRIP TARDBP TARS1 TCP1 TERF1 THRAP3 TIMELESS TMEM167A TMEM97 TMPO TNPO1 TOMM20 TOPBP1 TPI1 TPX2 TRIM71 TSR1 TUBA1B TUBB UBA2 UBE2G1 UBFD1 UNC119B
URB2 USP22 USP44 VDAC1 VDAC2 VRTN WDHD1 WDR3 WDR36 WDR43 WDR75 WWC2 XPO5 XPOT XRCC5 XRCC6 YARS1 YBX1 YES1 YWHAE YWHAZ ZFP42 ZNF146 ZNF732

Set: CSNK2A1 human kinase ARCHS4 coexpression
